# eukaryotic translation initiation factor 3 complex, eIF3e

Organism: Candida parapsilosis CDC317
Source: Gene Ontology annotations
Aspect: cellular component
Evidence codes: IEA electronic annotation

An eukaryotic translation initiation factor 3 complex that contains the PCI-domain protein eIF3e.

Genes annotated directly: part of, IEA (6):
- CPAR2_101280 (uncharacterized protein)
- NIP1 (translation initiation factor eIF3 subunit c)
- PRT1 (translation initiation factor eIF3 subunit b)
- RPG1A (translation initiation factor eIF3 subunit a)
- TIF34 (translation initiation factor eIF3 subunit i)
- TIF35 (translation initiation factor eIF3 subunit g)

Identifier: GO:0071540
Synonyms: eIF3e-containing eukaryotic translation initiation factor 3 complex
Parent terms: is a eukaryotic translation initiation factor 3 complex
